Organism: Nakaseomyces glabratus CBS 138
Source: Gene Ontology annotations
Aspect: biological process
Evidence codes: IEA electronic annotation

Genes annotated directly (1):
- CAGL0M12815g: acts upstream of or within, IEA

Further genes annotated to more specific terms (61):
- VPS34 (phosphatidylinositol 3-kinase VPS34)
- CAGL0F01397g
- CAGL0E00473g
- CAGL0G06754g
- RED1 (Red1p)
- CAGL0K08954g
- CAGL0I07271g
- NTH1
- CAGL0J01980g
- TPS1 (alpha,alpha-trehalose-phosphate synthase (UDP-forming) TPS1)
- CAGL0K11440g
- CAGL0J04444g
- CAGL0G06358g
- CAGL0C02783g
- CAGL0I04224g
- RAD50 (MRX complex DNA-binding subunit)
- CAGL0D02684g
- GAS5 (1,3-beta-glucanosyltransferase)
- CAGL0H06281g
- CAGL0M10373g
- CAGL0M05423g
- CAGL0K05445g
- CBF3D
- CAGL0C00473g
- CAGL0J09526g
- CAGL0L04290g
- CAGL0E06160g
- CAGL0K02431g
- CAGL0I08899g
- ECM33 (Ecm33p)
- TOP2 (DNA topoisomerase 2)
- DMC1 (recombinase DMC1)
- KAR3 (Kar3p)
- CAGL0H07535g
- PPH21 (serine/threonine-protein phosphatase)
- CAGL0D02244g
- VPS27 (ESCRT-0 subunit protein VPS27)
- CAGL0J08030g
- CAGL0L01397g
- CAGL0C02453g
- CAGL0K03201g
- CAGL0B03707g
- CAGL0J10450g
- RFA1 (replication factor A subunit protein RFA1)
- CAGL0F04939g
- CAGL0K02761g
- RAD53 (serine/threonine/tyrosine protein kinase RAD53)
- CAGL0L10472g
- CAGL0J11638g
- CAGL0J06424g
- CAGL0I09504g
- CAGL0M11220g
- CAGL0J07216g
- CAGL0E05720g
- CAGL0M07898g
- CAGL0H09438g
- CAGL0J01507g
- CAGL0D04620g
- CAGL0H03553g
- CAGL0I05544g
- CAGL0J01089g

GO term: meiotic cell cycle
Progression through the phases of the meiotic cell cycle, in which canonically a cell replicates to produce four offspring with half the chromosomal content of the progenitor cell via two nuclear divisions.
Identifier: GO:0051321
Parent terms: is a cell cycle; is a reproductive process; part of sexual reproduction
Child terms with annotated genes: sexual sporulation (14); meiotic cell cycle process (61)
